# negative regulation of granulocyte colony-stimulating factor production

Organism: Canis lupus familiaris
Source: Gene Ontology annotations
Aspect: biological process
Evidence codes: IEA electronic annotation

Any process that stops, prevents, or reduces the frequency, rate, or extent of production of granulocyte colony stimulating factor.

Genes annotated directly (1):
- HAVCR2 (hepatitis A virus cellular receptor 2): involved in, IEA

Identifier: GO:0071656
Synonyms: negative regulation of colony stimulating factor 3 (granulocyte) production; negative regulation of CSF3 production; negative regulation of filgrastim production; negative regulation of G-CSF production; negative regulation of granulocyte colony stimulating factor production; negative regulation of lenograstim production
Parent terms: is a regulation of granulocyte colony-stimulating factor production; is a negative regulation of macrophage colony-stimulating factor production
Regulates: negatively regulates granulocyte colony-stimulating factor production
